Hepatitis E
Homo sapiens, DisGeNET, all sources

UMLS: C0085293
Class: Disease or Syndrome

Score 0.1 to 0.3 (4):
- GPT (glutamic--pyruvic transaminase)
- NCKIPSD (NCK interacting protein with SH3 domain)
- AHI1 (Abelson helper integration site 1)
- ASZ1 (ankyrin repeat, SAM and basic leucine zipper domain containing 1)

Score below 0.1, mostly text-mined (68):
IFNG, CHN1, PGR, NR4A3, AMBP, APOE, BRD2, TGFB1, TNF, TSG101, HPGDS, CPVL, CCDC88A, IFIH1, SLCO6A1, GSTK1, VHLL, ALB, APOA4, BST2, TNFRSF8, CYP1A1, SLC26A3, EGFR, EXT1,
F2, F10, HLA-DRB1, HOXC5, HSPA5, HSPG2, IFIT1, IFNB1, IK, IL6, IL10, IRF3, ITGA3, ITGAL, P4HB, ABCB1, PPIA, PSAP, RAF1, PLAAT4, SLCO1A2, STAT3, TLR3, TLR4, XRCC1,
CDR3, DYRK3, GBF1, RIPK1, CD83, ISG15, FARP2, RIGI, ROBO3, TMEM134, RBM45, SIRPA, HFM1, IFNL3, IFNL1, MIR122, MIR221, BISPR
